Organism: Xenopus tropicalis
Source: Gene Ontology annotations
Aspect: molecular function
Evidence codes: IBA biological aspect of ancestor; IEA electronic annotation

Genes annotated directly (1):
- uroc1: enables, IEA; IBA

GO term: urocanate hydratase activity
Catalysis of the reaction: 4-imidazolone-5-propanoate + H+ = trans-urocanate + H2O.
Identifier: GO:0016153
Parent terms: is a hydro-lyase activity
